Unc_2 iModulon
Streptococcus pyogenes, iModulonDB, dataset modulome

Category: Uncharacterized
Method: independent component analysis of an RNA expression compendium
Expression variance explained: 4.42%

Member genes:
- hpt (SP5448_00060): hypoxanthine phosphoribosyltransferase [Nucleotide transport and metabolism]
- SP5448_00670: membrane protein [Function unknown]
- manO (SP5448_02125): ManO [Function unknown]
- ydiB (SP5448_02155): hydrolase [Cell wall/membrane/envelope biogenesis]
- SP5448_02475: hypothetical protein [Function unknown]
- gmk (SP5448_02855): guanylate kinase [Nucleotide transport and metabolism]
- SP5448_03105: hypothetical protein [Function unknown]
- ykuJ (SP5448_03380): hypothetical protein [Function unknown]
- nrdH (SP5448_03995): glutaredoxin [Posttranslational modification, protein turnover, chaperones]
- udk (SP5448_04025): uridine kinase [Nucleotide transport and metabolism]
- rsuA_2 (SP5448_04145): pseudouridine synthase [Translation, ribosomal structure and biogenesis]
- ylxM (SP5448_05030): DNA-binding protein [Function unknown]
- SP5448_05995: hypothetical protein [Function unknown]
- SP5448_06100: hypothetical protein [Function unknown]
- def_1 (SP5448_06180): peptide deformylase [Translation, ribosomal structure and biogenesis]
- SP5448_06185: hypothetical protein [Function unknown]
- rimM (SP5448_06280): 16S rRNA processing protein RimM [Translation, ribosomal structure and biogenesis]
- ywiB (SP5448_06980): hypothetical protein [Function unknown]
- SP5448_07105: membrane protein [Function unknown]
- yneF (SP5448_07995): hypothetical protein [Function unknown]
- yqeG (SP5448_08200): HAD family hydrolase [Function unknown]
- spxA_2 (SP5448_09100): ArsR family transcriptional regulator [Inorganic ion transport and metabolism]
